Structure: P10.paap
Species: Caenorhabditis elegans
Database: WormBase anatomy annotations
Description: post-embryonic cell of pedigree P10.paap
Identifier: WBbt:0007218
Parent terms: is a post-embryonic cell; is a hyp7 precursor cell

Genes expressed here (1):
- mab-5 (Homeobox protein mab-5): WBPaper00001798
